Organism: Rattus norvegicus
Source: Rat Genome Database disease ontology annotations
Evidence codes: ISO sequence orthology

Genes annotated directly (7):
- Adnp (activity-dependent neuroprotector homeobox): ISO from ClinVar PMID:24531329
- Ep300 (EP300 lysine acetyltransferase): ISO from ClinVar
- Gatad2b (GATA zinc finger domain containing 2B): ISO from ClinVar PMID:25741868
- Ngly1 (N-glycanase 1): ISO from ClinVar PMID:16199547
- Slc17a5 (solute carrier family 17 member 5): ISO from ClinVar
- Ticam1 (TIR domain containing adaptor molecule 1): ISO from ClinVar PMID:25741868
- Ttn (titin): ISO from ClinVar PMID:25741868

Disease: Anisocoria
Unequal pupil size, which may represent a benign physiologic variant or a manifestation of disease. Pathologic anisocoria reflects an abnormality in the musculature of the iris (IRIS DISEASES) or in the parasympathetic or sympathetic pathways that innervate the pupil. Physiologic anisocoria refers to an asymmetry of pupil diameter, usually less than 2mm, that is not associated with disease.
Identifier: DOID:9006650
Synonyms: Physiologic Anisocoria; Pupil Diameter Unequal; Pupillary Size Inequality
Parent terms: is a pupil disease
